# Adipocyte Lipolysis

Organism: Homo sapiens
Source: miEAA, TAM Function precursor

microRNAs (8):
hsa-mir-145, hsa-mir-378a, hsa-mir-378b, hsa-mir-378c, hsa-mir-378e, hsa-mir-378f, hsa-mir-378g, hsa-mir-615
